Organism: Homo sapiens
Source: Enrichr library GO Biological Process 2026
Set type: genes annotated to a Gene Ontology biological process
Resource: http://www.geneontology.org/

Genes (23):
CACNA1C, CACNA1S, CACNA2D1, CACNA2D2, CACNA2D3, CACNA2D4, CACNB1, CACNB2, CACNB3, CACNB4, CACNG1, CTTN, EDN1, EDN2, EDN3, ENO1, F2R, MYOCD, NMU, PROK2, SPHK1, SRF, TACR2

Gene set: Positive Regulation of Muscle Contraction (GO:0045933)
